Organism: Saccharomyces cerevisiae S288C
Source: Gene Ontology annotations
Aspect: biological process
Evidence codes: IDA direct assay; IMP mutant phenotype

Genes annotated directly (1):
- SYT1 (Arf family guanine nucleotide exchange factor SYT1): involved in, IDA PMID:20841378; IMP PMID:20841378

GO term: positive regulation of ARF protein signal transduction
Any process that activates or increases the frequency, rate or extent of ARF protein signal transduction.
Identifier: GO:0032014
Synonyms: up regulation of ARF protein signal transduction; up-regulation of ARF protein signal transduction; upregulation of ARF protein signal transduction
Parent terms: is a regulation of ARF protein signal transduction; is a positive regulation of small GTPase mediated signal transduction
Regulates: positively regulates ARF protein signal transduction
